# ZNF841 (zinc finger protein 841)

Organism: Homo sapiens
Source: ChEA3 tissue library, pancreas
Content: genes co-expressed with the factor in samples of this tissue

Co-expressed genes (300):
ZNF432, ZNF808, ZNF224, SCAND2P, ZNF440, CH17-472G23.4, GTF2IP20, CLUHP3, GTF2IP12, ZNF266, RBM5, STAG3L5P, SDHAP1, IFT172, ZNF587, ZNF528, ZNF611, AKAP9, N4BP2L2, ZNF160, ZNF83, DIS3L2, TEP1, UBAP1L, SZT2,
CLK1, ZNF814, WDR73, DNAH1, AGAP5, CFLAR, SMG1P1, ZNF765, ZNF133, ZNF154, ZNF417, MROH7-TTC4, ZNF621, RP11-252A24.2, ANKS3, ZNF671, INPP5B, RECQL5, MAN2C1, RP11-155N3.4, POLR2J2, DIP2A, OSBPL2, SPDYE16, JMJD7-PLA2G4B,
LMBR1L, CICP14, BAZ2B, FCHSD1, URGCP, PLEKHM1P1, LINC01347, HERC2P9, CROCCP3, RDH13, ZNF785, WASH2P, PDE4C, AL354822.1, ZNF701, SH3GL1P1, RABL2A, GTPBP2, TTLL3, ZNF264, ZNF789, WASH6P, NRDE2, ZNF544, BLOC1S6,
ZNF347, ELMOD3, EFCAB6, MROH1, SMG1P3, ZNF526, LRIG2, RP11-419C5.2, ZSWIM8, CLK3, CYP3A5, RP13-104F24.1, NPIPB5, BTBD19, NSUN5P1, SPDYE5, AGAP4, NKTR, UVSSA, OR1L6, CCDC57, ENOSF1, TSC1, GSDMB, ZNF529,
GOLGB1, AGAP6, DRC3, POLHP1, NPIPB3, L3MBTL1, ING5, GABPB2, SLC30A4, DNHD1, ZNF274, ZSCAN30, STAG3, SETDB1, STAT2, CUL9, PILRB, AGAP9, AVIL, ZNF37BP, ZNF791, PLXNA3, SLC23A3, CAPN3, MIGA2,
POLR2J3, ZBTB37, NAIP, PRSS53, MROH7, CHKB, TBC1D8B, AGO3, KIAA1328, KHDC4, KCP, AC093838.4, SLC25A16, ZBTB48, ZNF320, PATJ, SLC27A1, ZBTB12BP, PCSK7, CNKSR1, ALS2CL, AHSA2P, BICDL1, HEMK1, PCF11,
NPIPA1, LUC7L, CDK13, ARFGAP1, RP13-104F24.3, CTC-250P20.2, MAPK8IP3, ZNF419, RP11-313J2.1, RP11-848G14.5, SPACA6, NPHP3, RP11-206L10.2, XIAP, DGKA, LCAT, CDK10, RP11-274B21.2, ZNF587B, AP000347.2, MYO7A, TRPM4, CDC42BPA, GK5, AC007000.10,
HDAC6, RPAP2, AP000769.1, WDR90, KIFC2, STK36, ATG14, SYNE2, LRRC37A2, METTL21AP1, SLC9A4, TUBGCP6, FLCN, MICALL2, NUTM2G, MAU2, TIMM23B, SLC12A9, RP11-15J10.8, CPT1B, DMTF1, ANKMY1, SPDYE1, MIPOL1, CAPN10,
RGS12, BRWD1, D2HGDH, KLF17P1, ZNF276, GGA1, PPP1R9A, GTF2IRD2, BIRC6, AC024560.3, PICK1, GOLGA3, PHYKPL, SCART1, HINFP, DNASE1, RP11-460N11.2, ZNF8, PLA2G6, ECHDC2, IKBKB, ZNF233, KATNIP, KCNK6, SLC35A3,
FUT6, SH2D3A, SNRNP70, MST1, KDM5A, CHD7, RP11-384K6.6, DENND6B, ZNF324B, BMS1P1, NOPCHAP1, FAM227A, NADSYN1, NBPF11, SPDYE10, NPIPA7, CCDC144BP, MYO15B, SPDYE3, LENG8, ATG16L2, E4F1, GTF2IRD2B, CALCOCO1, MYO18A,
MRI1, TANGO2, ZNF500, INTS3, CLK2, TMEM184A, ABCC10, OSBPL7, SENP5, GOLGA4, LIME1, RP11-484D2.3, CENPT, ZNF600, RHOT2, RRN3P3, AC009060.1, LPIN3, DNAAF9, RTEL1-TNFRSF6B, SH3GLB2, HSH2D, RP11-309L24.4, IRGQ, LY6G5B,
SLC60A2, RIPK3, ZNF37A, TMEM198B, CATSPER2, SLC13A5, TMEM106A, ZNF280D, ZFYVE26, NEIL1, ALPK1, PNPLA7, ENGASE, BRF1, ARRDC1, DST, FCSK, TPM3P9, POU5F1, RP11-33O4.2, CAPN8, AC141586.5, TTC21A, RSRP1, FNBP4
